Compound: 5-isopropyl-1H-pyrazole-3-carboxylic acid
Species: Homo sapiens
Database: DSigDB
Evidence: PubChem bioassay activity

Targets (1):
- EHMT2 (euchromatic histone lysine methyltransferase 2): Potency 44.6684 uM
